# resistance to chemicals: increased (potassium chromate | sodium selenate)

Organism: Saccharomyces cerevisiae S288C
Source: Saccharomyces Genome Database phenotype annotations

Genes whose perturbation gives this phenotype (1):
- SUL2 (sulfate permease): unspecified, classical genetics PMID:9055073

Parent terms: is a resistance to chemicals: increased
